GOBP_CD40_SIGNALING_PATHWAY
Homo sapiens, MSigDB 2026.2.Hs, GO biological process

CD40 signaling pathway

Exact source: GO:0023035

Members (14):
- CD40 (CD40 molecule)
- CD40LG (CD40 ligand)
- ITGA5 (integrin subunit alpha 5)
- ITGB1 (integrin subunit beta 1)
- RNF31 (ring finger protein 31)
- SHARPIN (SHANK associated RH domain interactor)
- SLAMF1 (signaling lymphocytic activation molecule family member 1)
- TNFAIP3 (TNF alpha induced protein 3)
- TNIP2 (TNFAIP3 interacting protein 2)
- TRAF2 (TNF receptor associated factor 2)
- TRAF3IP2 (TRAF3 interacting protein 2)
- TRAF5 (TNF receptor associated factor 5)
- TRAF6 (TNF receptor associated factor 6)
- TREM2 (triggering receptor expressed on myeloid cells 2)
